reactive gliosis (GO:0150103)
Homo sapiens, miEAA, GO Annotations indirect mature

microRNAs (53):
hsa-miR-106a-5p, hsa-miR-106b-5p, hsa-miR-124-3p, hsa-miR-130b-3p, hsa-miR-134-5p, hsa-miR-143-3p, hsa-miR-17-5p, hsa-miR-183-3p, hsa-miR-183-5p, hsa-miR-186-5p, hsa-miR-1910-5p, hsa-miR-192-5p, hsa-miR-20a-5p, hsa-miR-20b-5p, hsa-miR-2114-5p, hsa-miR-215-5p, hsa-miR-218-5p, hsa-miR-221-5p, hsa-miR-223-3p, hsa-miR-25-3p, hsa-miR-29a-3p, hsa-miR-29b-3p, hsa-miR-29c-3p, hsa-miR-3529-3p, hsa-miR-3609,
hsa-miR-3622b-5p, hsa-miR-375-3p, hsa-miR-3910, hsa-miR-4292, hsa-miR-4308, hsa-miR-4452, hsa-miR-4493, hsa-miR-4521, hsa-miR-455-3p, hsa-miR-4697-3p, hsa-miR-4720-5p, hsa-miR-4796-3p, hsa-miR-4799-3p, hsa-miR-519d-3p, hsa-miR-526b-3p, hsa-miR-548ah-5p, hsa-miR-548at-5p, hsa-miR-548az-5p, hsa-miR-548n, hsa-miR-548t-5p, hsa-miR-5588-5p, hsa-miR-605-3p, hsa-miR-6126, hsa-miR-6791-5p, hsa-miR-769-5p,
hsa-miR-8073, hsa-miR-9-3p, hsa-miR-93-5p
